Organism: Homo sapiens
Source: Enrichr library PFOCR Pathways 2023
Set type: genes read from a pathway figure of a published paper
Resource: https://pfocr.wikipathways.org/

Genes (10):
- CDC42 (cell division cycle 42)
- EGF (epidermal growth factor)
- EMD (emerin)
- GAB1 (GRB2 associated binding protein 1)
- GRB2 (growth factor receptor bound protein 2)
- HGF (hepatocyte growth factor)
- MET (MET proto-oncogene, receptor tyrosine kinase)
- MTOR (mechanistic target of rapamycin kinase)
- RAC1 (Rac family small GTPase 1)
- TGFA (transforming growth factor alpha)

Gene list: PMC4583193 F1
Study: PMC4583193
